normal histone methyltransferase activity (H3-K9 specific) activity
Schizosaccharomyces pombe, PomBase single-locus phenotype annotations

A molecular function phenotype in which the observed rate of H3-K9 specific histone methyltransferase activity is normal (i.e. indistinguishable from wild type).

Identifier: FYPO:0006845
Synonyms: normal H3-K9 specific histone methyltransferase activity
Parent terms: is a normal catalytic activity

Genes whose perturbation gives this phenotype (1):
- clr4 (histone lysine H3-K9 methyltransferase (Suv39) Clr4): clr4-W31G (amino_acid_mutation, Not assayed or wild type, Western blot assay) PMID:11283354; clr4-KMT (partial_amino_acid_deletion, Not assayed or wild type, Enzyme assay data) PMID:34524082; clr4-W41G (amino_acid_mutation, Not assayed or wild type, Western blot assay) PMID:11283354
